# hair cell anterior macula

Organism: Danio rerio
Source: ZFIN single-gene phenotypes, by affected structure or process
Aspect: zebrafish anatomy

Specialized neuronal receptor cells of the anterior macula. (Also see Anatomical Atlas entry for hair cells by T. Whitfield.)

Genes whose perturbation gives this phenotype (24):
- camk2g1 (calcium/calmodulin dependent protein kinase II gamma 1): (kinocilium decreased amount) WT + MO1-camk2g1 ZDB-PUB-130709-33; (kinocilium deformed) WT + MO1-camk2g1 ZDB-PUB-130709-33
- clrn2 (clarin 2): (splayed) WT + CRISPR3-clrn2 + CRISPR4-clrn2 + CRISPR5-clrn2 + CRISPR6-clrn2 + CRISPR7-clrn2 ZDB-PUB-210128-7; (morphology) WT + CRISPR3-clrn2 + CRISPR4-clrn2 + CRISPR5-clrn2 + CRISPR6-clrn2 + CRISPR7-clrn2 ZDB-PUB-210128-7
- clrn1 (clarin 1): (terminal bouton increased amount) s356tTg + MO1-clrn1 + MO2-clrn1 + MO3-clrn1 (AB) ZDB-PUB-141105-6
- mir18a (microRNA 18a): (decreased amount) WT + MO1-mir18a ZDB-PUB-090511-8
- ift88 (intraflagellar transport 88 homolog): (cilium decreased length) ift88<tz288/tz288> ZDB-PUB-140901-1; (apoptotic process increased occurrence) ift88<tz288/tz288> ZDB-PUB-140513-359; (stereocilium decreased amount) ift88<tz288/tz288> ZDB-PUB-140513-359
- cog4 (component of oligomeric golgi complex 4): (stereocilium bundle decreased amount) cog4<b1311/b1311> ZDB-PUB-190515-5; (decreased amount) cog4<b1312/b1312>; vu234Tg ZDB-PUB-190515-5; (stereocilium bundle decreased amount) cog4<b1312/b1312> ZDB-PUB-190515-5
- unm_ty85e: (decreased amount) unm_ty85e<ty85e/ty85e> ZDB-PUB-970210-20; (irregular spatial pattern) unm_ty85e<ty85e/ty85e> ZDB-PUB-970210-20
- ift54 (intraflagellar transport 54): (cilium decreased length) traf3ip1<tp49d/tp49d> ZDB-PUB-140901-1
- cdh2 (cadherin 2, type 1, N-cadherin (neuronal)): (kinocilium decreased length) WT + MO1-cdh2 + MO2-cdh2 ZDB-PUB-061227-33
- mir15a-1 (microRNA 15a-1): (decreased amount) WT + MO1-mir15a-1 ZDB-PUB-090511-8
- eya4 (EYA transcriptional coactivator and phosphatase 4): (decreased amount) AB + MO1-eya4 ZDB-PUB-080922-14; (stereocilium decreased amount) AB + MO1-eya4 ZDB-PUB-080922-14; (stereocilium malformed) AB + MO1-eya4 ZDB-PUB-080922-14
- kif3a (kinesin family member 3A): (cilium absent) kif3a<sa1617/sa1617> ZDB-PUB-160519-37
- cdh23 (cadherin related 23): (stereocilium decreased amount) cdh23<tj264/tj264> ZDB-PUB-140513-359; (apoptotic process increased occurrence) cdh23<tj264/tj264> ZDB-PUB-140513-359
- ush1c (Usher syndrome 1C): (decreased amount) ush1c<fh293/fh293> ZDB-PUB-110719-25; (decreased amount) WT + MO1-ush1c ZDB-PUB-110719-25; (stereocilium decreased amount) ush1c<fh293/fh293> ZDB-PUB-140513-359; 4 more
- mib1 (MIB E3 ubiquitin protein ligase 1): (decreased amount) mib1<ta52b/ta52b> ZDB-PUB-990105-2; (increased amount) mib1<ta52b/ta52b> ZDB-PUB-100505-1; (increased amount) mib1<ta52b/ta52b> ZDB-PUB-990105-2; 1 more
- pgk1 (phosphoglycerate kinase 1): (decreased amount) pgk1<x55/x55>; zc7Tg ZDB-PUB-200428-2
- ak2 (adenylate kinase 2): (decreased amount) ak2<hg14/hg14>; s356tTg ZDB-PUB-191116-6
- ap1b1 (adaptor related protein complex 1 subunit beta 1): (vesicle increased diameter) ap1b1<tm246a/tm246a> ZDB-PUB-130425-2; (has extra parts of type hair cell anterior macula multivesicular body) ap1b1<tm246a/tm246a> ZDB-PUB-130425-2
- ush1ga (Usher syndrome 1Ga (autosomal recessive)): (splayed) ush1ga<b1240/b1240> ZDB-PUB-181101-9; (decreased width) ush1ga<b1240/b1240> ZDB-PUB-181101-9; (increased height) ush1ga<b1240/b1240> ZDB-PUB-181101-9; 7 more
- eya1 (EYA transcriptional coactivator and phosphatase 1): (decreased amount) eya1<to15b/to15b> ZDB-PUB-970210-20; (decreased amount) eya1<tp85b/tp85b> ZDB-PUB-970210-20
- myo7aa (myosin VIIAa): (stereocilium decreased amount) myo7aa<ty220/ty220> ZDB-PUB-140513-359
- cdc14aa (cell division cycle 14Aa): (kinocilium decreased length) WT + MO3-cdc14aa ZDB-PUB-160604-2
- grxcr1a (glutaredoxin and cysteine rich domain containing 1 a): (morphology) grxcr1a<b1260/b1260> ZDB-PUB-181101-9; (decreased amount) grxcr1a<b1259/b1259> ZDB-PUB-181101-9; (absent) grxcr1a<b1259/b1259> ZDB-PUB-181101-9; 7 more
- atp2b1a (ATPase plasma membrane Ca2+ transporting 1a): (decreased amount) WT + MO1-atp2b1a ZDB-PUB-090217-47

Identifier: ZFA:0000678
Synonyms: sensory hair cells anterior macula
Parent terms: is a hair cell; part of anterior macula
